Delphinapterus leucas: curated Gene Ontology annotations
Source: UniProt-GOA
Evidence codes: ISS sequence or structural similarity

DNA damage response (biological process, GO:0006974)
- TP53 (Cellular tumor antigen p53): involved in, ISS

T-helper 17 cell lineage commitment (biological process, GO:0072540)
- IL6 (Interleukin-6): involved in, ISS

cell population proliferation (biological process, GO:0008283)
- igf1 (Insulin-like growth factor 1): involved in, ISS

cellular senescence (biological process, GO:0090398)
- TP53: involved in, ISS

circadian behavior (biological process, GO:0048512)
- TP53: involved in, ISS

circadian regulation of gene expression (biological process, GO:0032922)
- AHR (Aryl hydrocarbon receptor): involved in, ISS

entrainment of circadian clock by photoperiod (biological process, GO:0043153)
- TP53: involved in, ISS

erythrocyte differentiation (biological process, GO:0030218)
- ALAS2 (5-aminolevulinate synthase, erythroid-specific, mitochondrial): involved in, ISS

glucose homeostasis (biological process, GO:0042593)
- IL6: involved in, ISS

heme biosynthetic process (biological process, GO:0006783)
- ALAS2: involved in, ISS

hemoglobin biosynthetic process (biological process, GO:0042541)
- ALAS2: involved in, ISS

hepatocyte proliferation (biological process, GO:0072574)
- IL6: involved in, ISS

interleukin-6-mediated signaling pathway (biological process, GO:0070102)
- IL6: involved in, ISS

liver regeneration (biological process, GO:0097421)
- IL6: involved in, ISS

necroptotic signaling pathway (biological process, GO:0097527)
- TNF (Tumor necrosis factor): involved in, ISS

negative regulation of DNA-templated transcription (biological process, GO:0045892)
- TP53: involved in, ISS
- AHR: involved in, ISS

negative regulation of P-type sodium:potassium-exchanging transporter activity (biological process, GO:1903407)
- igf1: involved in, ISS

negative regulation of T cell mediated immune response to tumor cell (biological process, GO:0002841)
- AHR: involved in, ISS

negative regulation of cell growth (biological process, GO:0030308)
- TP53: involved in, ISS

nucleotide-excision repair (biological process, GO:0006289)
- TP53: involved in, ISS

oligodendrocyte apoptotic process (biological process, GO:0097252)
- TP53: involved in, ISS

positive regulation of DNA-templated transcription (biological process, GO:0045893)
- AHR: involved in, ISS

positive regulation of P-type sodium:potassium-exchanging transporter activity (biological process, GO:1903408)
- igf1: involved in, ISS

positive regulation of T-helper 1 cell cytokine production (biological process, GO:2000556)
- IL1B (Interleukin-1 beta): involved in, ISS

positive regulation of apoptotic process (biological process, GO:0043065)
- TP53: involved in, ISS
- TNF: involved in, ISS

positive regulation of receptor signaling pathway via STAT (biological process, GO:1904894)
- IL6: involved in, ISS

positive regulation of transcription by RNA polymerase II (biological process, GO:0045944)
- TP53: involved in, ISS
- AHR: involved in, ISS

positive regulation of type II interferon production (biological process, GO:0032729)
- IL1B: involved in, ISS

regulation of adaptive immune response (biological process, GO:0002819)
- AHR: involved in, ISS

regulation of glucagon secretion (biological process, GO:0070092)
- IL6: involved in, ISS

regulation of insulin secretion (biological process, GO:0050796)
- IL6: involved in, ISS

removal of superoxide radicals (biological process, GO:0019430)
- MB (Myoglobin): involved in, ISS

response to activity (biological process, GO:0014823)
- IL6: involved in, ISS

response to bile acid (biological process, GO:1903412)
- ALAS1 (5-aminolevulinate synthase, non-specific, mitochondrial): involved in, ISS

response to growth hormone (biological process, GO:0060416)
- igf1: involved in, ISS

response to hypoxia (biological process, GO:0001666)
- ALAS2: involved in, ISS

response to insulin (biological process, GO:0032868)
- igf1: involved in, ISS
- LEP (Leptin): involved in, ISS

response to xenobiotic stimulus (biological process, GO:0009410)
- AHR: involved in, ISS

vascular endothelial growth factor production (biological process, GO:0010573)
- IL6: involved in, ISS
- IL1B: involved in, ISS
- TNF: involved in, ISS

5-aminolevulinate synthase activity (molecular function, GO:0003870)
- ALAS1: enables, ISS
- ALAS2: enables, ISS

ATP-dependent DNA/DNA annealing activity (molecular function, GO:0036310)
- TP53: enables, ISS

DNA binding (molecular function, GO:0003677)
- TP53: enables, ISS

DNA-binding transcription factor activity, RNA polymerase II-specific (molecular function, GO:0000981)
- TP53: enables, ISS

E-box binding (molecular function, GO:0070888)
- AHR: enables, ISS

MHC class II protein complex binding (molecular function, GO:0023026)
- CD4 (T-cell surface glycoprotein CD4): enables, ISS

NADH dehydrogenase (ubiquinone) activity (molecular function, GO:0008137)
- MT-ND4L (NADH-ubiquinone oxidoreductase chain 4L): enables, ISS

RNA polymerase II cis-regulatory region sequence-specific DNA binding (molecular function, GO:0000978)
- TP53: enables, ISS

copper ion binding (molecular function, GO:0005507)
- TP53: enables, ISS

integrin binding (molecular function, GO:0005178)
- IL1B: enables, ISS

molecular condensate scaffold activity (molecular function, GO:0140693)
- TP53: enables, ISS

nitrite reductase activity (molecular function, GO:0098809)
- MB: enables, ISS

nuclear receptor activity (molecular function, GO:0004879)
- AHR: contributes to, ISS

oxygen carrier activity (molecular function, GO:0005344)
- MB: enables, ISS

peroxidase activity (molecular function, GO:0004601)
- MB: enables, ISS

promoter-specific chromatin binding (molecular function, GO:1990841)
- TP53: enables, ISS

protein heterodimerization activity (molecular function, GO:0046982)
- AHR: enables, ISS

sequence-specific double-stranded DNA binding (molecular function, GO:1990837)
- AHR: enables, ISS

centrosome (cellular component, GO:0005813)
- TP53: located in, ISS

cytoplasm (cellular component, GO:0005737)
- TP53: located in, ISS
- SRY (Sex-determining region Y protein): located in, ISS
- AHR: located in, ISS

endoplasmic reticulum (cellular component, GO:0005783)
- TP53: located in, ISS

extracellular region (cellular component, GO:0005576)
- igf1: located in, ISS
- IL6: located in, ISS
- IL1B: located in, ISS

lysosome (cellular component, GO:0005764)
- IL1B: located in, ISS

mitochondrial inner membrane (cellular component, GO:0005743)
- ALAS1: located in, ISS
- MT-ND4L: located in, ISS
- ALAS2: located in, ISS
- MT-CYB (Cytochrome b): located in, ISS

mitochondrial matrix (cellular component, GO:0005759)
- TP53: located in, ISS

mitochondrion (cellular component, GO:0005739)
- ALAS2: located in, ISS
- TP53: located in, ISS

nuclear aryl hydrocarbon receptor complex (cellular component, GO:0034753)
- AHR: is active in, ISS

nuclear speck (cellular component, GO:0016607)
- SRY: located in, ISS

nucleolus (cellular component, GO:0005730)
- TP53: located in, ISS

nucleus (cellular component, GO:0005634)
- TP53: located in, ISS
- SRY: located in, ISS
- AHR: located in, ISS; is active in, ISS

plasma membrane (cellular component, GO:0005886)
- CD4: located in, ISS

respiratory chain complex I (cellular component, GO:0045271)
- MT-ND4L: part of, ISS

sarcoplasm (cellular component, GO:0016528)
- MB: located in, ISS
